# G2/M DNA replication checkpoint

Organism: Homo sapiens
Source: miEAA, miRPathDB Reactome mature

microRNAs (5):
hsa-miR-410-3p hsa-miR-20a-5p hsa-miR-23b-3p hsa-miR-24-3p hsa-miR-92a-3p
